RPS6KA6
Homo sapiens, Harmonizome dataset Pathway Commons Protein-Protein Interactions

ribosomal protein S6 kinase, 90kDa, polypeptide 6. This gene encodes a member of ribosomal S6 kinase family, serine-threonine protein kinases which are regulated by growth factors. The encoded protein may be distinct from other members of this family, however, as studies suggest it is not growth factor dependent and may not participate in the same signaling pathways. [provided by RefSeq, Jan 2010] (NCBI Entrez Gene Database, 27330)

Link: http://www.ncbi.nlm.nih.gov/gene/27330
Set type: interacting protein
Association: protein-protein associations from low-throughput or high-throughput protein-protein interaction data
Measurement: association by data aggregation

Genes (569):
FLG2, ARFGEF2, PRKCD, DCD, TANK, SUB1, PSMD1, RPS26, EEA1, RPS11, SNRPD3, UFM1, SFPQ, RPS16, LARP4B, GOLGB1, SNRNP200, EIF2AK2, EEF1D, PSMC2, SIK3, MAPK14, MAPK1, CSNK1D, KRT10,
IDS, AGRN, PSMA6, TNPO1, MSH6, GTF2I, SF3B1, EPHA5, DHX9, RPS21, HDAC6, KRT6B, DDX17, RAF1, PIGK, PSMC4, CHLSN, KRT14, CSNK1G3, ATP2A2, CCT2, ACOT8, STK10, AURKB, GEMIN4,
SRP9, PTK2, PRKAB1, HSP90AB1, CAMK2B, HCK, EWSR1, LARS1, RPL10, PSMD3, SERPINB12, CAMKK2, PTBP1, XPO1, EPRS1, PSMA4, CDK5, YWHAZ, COPB2, ILF3, GANAB, SMARCA4, KPNB1, KLB, RPS4X,
DLST, FAM120A, LMNA, IGF1R, PKM, YWHAQ, ERG28, DSC1, HNRNPUL1, PRKAA2, TTN, EIF3F, RPS15A, HSPD1, HSPA9, MAPK15, PPIA, SPTBN1, PSMB1, CDC5L, RPS18, SERBP1, CDK11A, MVP, ERBB2,
DSP, LAMB2, PKN1, UBA52, EEF1G, RPS23, CAMK2D, PSMC6, KRT18, TBKBP1, GSN, PDHB, FASN, KARS1, HNRNPA1, SNRPA1, STAU1, FER, RPL22, NSUN2, RBPJ, HNRNPU, DDX20, RPS2, RPN1,
CDK7, DYNLL1, TP53BP1, UBE2I, RPL3, HTATSF1, CSNK1A1L, LYN, ACACA, ITGB4, KRT7, HNRNPA3, PSMC5, SPR, CAVIN1, ALYREF, RPL13A, MELK, APOB, GSK3B, IKBKE, NIP7, CSNK1E, HNRNPF, GPRC5A,
CAMK1D, RPS8, CALCOCO2, TGM3, CALR, FES, FOS, IARS1, SRPK1, ZNF746, NPM1, SNRPE, AIMP1, RPLP0, CDK11B, DHX15, MRE11, PRDX1, HNRNPC, TUBB4B, RPS12, KRT2, POLR1A, KTN1, PIM1,
MDN1, MTREX, YES1, PIK3C2A, TBK1, SACK1H, PRPF6, RPL17, HDAC1, TMED10, WEE1, SURF4, HNRNPH1, RAN, PABPC1, RAD50, ENO1, GRWD1, ATP5F1A, RPS5, PKN2, RPL12, AHNAK, CCNT1, ZNF227,
TUBB, BCAP31, RPN2, CDK12, CSNK1G1, RPS6KA1, CDK2, ABL2, PSMC1, CAPRIN1, PRKAG2, LGALS3BP, RPS14, MAP1B, NUMA1, ATR, SF3B2, RPL8, NRF1, PRMT1, ROCK2, ANXA2, PPL, RPSA, SYNE4,
MARK2, EIF3E, HNRNPUL2, GAK, HSPB1, PHKG2, DST, SNRNP40, ATP5F1B, CSNK1A1, EIF3I, KRT80, CLTC, HNRNPL, PRKCA, RPL23A, MAPK6, PHB1, EIF3L, SYK, EIF4G1, TNK2, PSMA7, CREB1, VCP,
ACOX1, ARG1, RPL13, HACD3, TRIM28, SNRPD2, NR4A1, MASP1, ABCD3, HNRNPDL, RPS9, PSMB4, IGF2BP3, RPL27, DNAJC13, SLK, CCT3, TUBB3, ALB, DYNC1I2, CDK9, GSK3A, LIMA1, RRBP1, ANP32A,
HSD17B4, TUBA4A, ALDH3A2, DDOST, NFYA, RPL27A, HEBP1, DDX21, KRT4, STK33, ZNF326, RPL23, CENPB, XRCC6, DNMT1, ABL1, TYK2, PRPF8, PDIA4, RPL7A, NEK9, CAT, DDB1, TCP1, TNIK,
TUBA1C, PFKP, NUAK1, CDK1, RPL14, EIF3C, FLNA, KRT19, ANXA1, BMP2K, PSMD12, CAMK2G, UBAC1, RPS28, CLK3, DYNC1H1, HNRNPA2B1, IPO7, NONO, CAD, UBC, SMC4, SQSTM1, PUF60, FZD5,
MARK1, GOLGA2, SRP14, RUVBL2, PRPF4, HNRNPR, THOC2, AAK1, SYNCRIP, NUCLEOLIN, KRT13, PSMA2, CHUK, RBBP7, RPS25, AP2B1, MAP3K2, FBN3, AZI2, RPS6KA3, APP, RPL4, ILF2, COPE, RPL24,
RPL37A, PLK1, RANBP2, KRT9, SPTAN1, EIF3D, IKBKG, LMO4, SGPL1, NAT10, RPS10, L1CAM, YWHAG, YBEY, SF3A1, NQO2, MET, EGFR, DSG1, RPL11, QARS, RPL31, HSPA8, RANGAP1, KRT8,
ACTL6A, RARS1, MARK3, S100A8, RXRA, EPHB2, RPS3, COL8A1, FLNB, SRC, KRT16, RPL30, CSK, EZR, EPHB4, EPPK1, RPL35A, HSP90AA1, RPS27, STK3, TMED2, MARK4, MYBBP1A, SLC9A1, ELAVL1,
COPB1, SF3B4, HSPA4, HSPH1, RPS24, PSMC3, CCT7, UPF1, RPS13, TEC, PRKCG, CLEC3B, RPS6KA4, RPL15, CHMP2A, MAP3K11, PRKDC, HSPA1B, EIF3B, FGR, CAMK2A, PRPF19, RPS7, PSMD2, IGF2BP1,
MARS1, EFTUD2, INSR, RUVBL1, MPP1, KRT5, ATM, KRT78, MAPK3, CCT6A, RPL5, MATR3, KRT73, MAP4K2, HSP90B1, FYN, STK4, RPL19, ASAH1, CDC37, RPS3A, MYH9, GEMIN5, GAPDH, KRT1,
EIF3G, EPHA7, FLII, EXOSC10, DNAJC10, TNK1, RPL7, HNRNPM, CSE1L, AIMP2, SNRPB2, STK16, AP2A1, KRT77, STRAP, PRKAB2, KRT15, EPHB3, UTRN, RPS6, GCN1, NLK, PDPK1, PRKAG1, YWHAE,
ULK3, DHX34, RPL18A, MAPK8, TPR, BLK, LYZ, TUBA1B, RPL18, ADIRF, SPTBN4, PRKAA1, MED24, POLR1C, EPHA2, TFG, GYS1, S100A9, RPS19, EEF2, RPS20, KRT6A, LARP1, EPHB1, SIK2,
FUS, RPS29, MLEC, AURKA, PRKACA, COPA, RPL10A, SRF, CDK4, DDR1, MBP, PSMD11, DYNC1LI2, HSPA5, DLAT, MAPK7, CSNK2A1, CEBPZ, ACTN4, HRNR, PSMD13, DYNC1LI1, FBXO22, NOP2, CCT4,
CKAP4, SMC2, CDK3, GNL3, RBMX, YBX1, H1-1, JUP, RACK1, EIF3A, SF3B3, JUN, PAK4, XRN2, CSNK1G2, AP2M1, DDX5, MTOR, HNRNPAB, PABPC4, KRT17, CTTN, PTK2B, NAP1L1, PSMD4,
MYL6, DARS1, TMED9, H4C6, PRKCSH, RPLP1, MICAL1, HMGB1, ARAF, ECPAS, HNRNPK, SAP30BP, EIF3H, PLEC, PQBP1, IQGAP1, RPL6, SGK1, HNRNPD
